Gene set: Ganglioside GD2 (d18:0/25:0)
Species: Homo sapiens
Database: Harmonizome dataset HMDB Metabolites of Enzymes
Link: http://www.hmdb.ca/metabolites/HMDB11849
Set type: metabolite
Association: protein-metabolite associations by manual literature curation
Measurement: association by literature curation

Genes (39):
PIGO, GBGT1, GM2A, PIGM, PIGP, PIGT, PIGK, PIGB, PIGN, NPC2, PIGW, PIGA, B3GNT5, CD1E, B3GALT5, PIGV, PLEKHA8, PIGL, CD1B, CD1D, GLTP, PIGZ, LBP, PIGQ, PIGG,
CD1C, GLTPD2, GBA2, PIGX, PIGU, PIGS, CD1A, PLEKHA8P1, CPTP, PIGC, PIGF, PIGY, GPAA1, PIGH
